GO term: negative regulation of transforming growth factor beta3 production
Species: Rattus norvegicus
Database: Gene Ontology annotations
Description: Any process that stops, prevents, or reduces the frequency, rate, or extent of production of transforming growth factor-beta3.
Identifier: GO:0032913
Synonyms: down regulation of transforming growth factor-beta3 production; down-regulation of transforming growth factor-beta3 production; downregulation of transforming growth factor-beta3 production; negative regulation of TGF-B3 production; negative regulation of TGFB3 production; negative regulation of transforming growth factor-beta3 production
Parent terms: is a regulation of transforming growth factor beta3 production; is a negative regulation of transforming growth factor beta production
Regulates: negatively regulates transforming growth factor beta3 production
Aspect: biological process
Evidence codes: ISO sequence orthology; ISS sequence or structural similarity

Genes annotated directly (1):
- Cd24 (CD24 molecule): involved in, ISS; ISO; ISS PMID:16930538
